Organism: Mus musculus
Source: miEAA, GO Annotations indirect mature

microRNAs (33):
- mmu-miR-150-5p
- mmu-miR-290a-5p
- mmu-miR-1192
- mmu-miR-1981-5p
- mmu-miR-470-5p
- mmu-miR-378a-3p
- mmu-miR-3064-5p
- mmu-miR-495-3p
- mmu-miR-3085-3p
- mmu-miR-1896
- mmu-miR-294-3p
- mmu-miR-377-3p
- mmu-miR-295-3p
- mmu-miR-302b-3p
- mmu-miR-362-3p
- mmu-miR-291a-3p
- mmu-miR-129-1-3p
- mmu-miR-302a-3p
- mmu-miR-5125
- mmu-miR-3110-5p
- mmu-miR-434-3p
- mmu-miR-105
- mmu-miR-5127
- mmu-miR-342-3p
- mmu-miR-302d-3p
- mmu-miR-129-2-3p
- mmu-miR-3108-5p
- mmu-miR-3470b
- mmu-miR-292a-5p
- mmu-miR-1971
- mmu-miR-329-3p
- mmu-miR-380-3p
- mmu-miR-3087-3p

microRNA set: regulation of telomerase RNA localization to Cajal body (GO:1904872)
